# auditory system disease

Organism: Xenopus laevis
Source: Alliance of Genome Resources disease annotations
Further genes annotated only to more specific terms: 468
Evidence codes: IEA electronic annotation

A sensory system disease that is characterized by auditory dysfunction located in the auditory system.

Associated genes (34):
- slc26a5.L (solute carrier family 26 member 5 L homeolog): implicated via orthology, IEA based on SLC26A5 (Hsa)
- six1.L (SIX homeobox 1 L homeolog): implicated via orthology, IEA based on SIX1 (Hsa)
- hoxa2.L (homeobox A2 L homeolog): implicated via orthology, IEA based on HOXA2 (Hsa)
- bdnf.L (brain-derived neurotrophic factor L homeolog): marker via orthology, IEA based on BDNF (Hsa)
- eftud2.S (elongation factor Tu GTP binding domain containing 2 S homeolog): implicated via orthology, IEA based on EFTUD2 (Hsa)
- slc26a5.S (solute carrier family 26 member 5 S homeolog): implicated via orthology, IEA based on SLC26A5 (Hsa)
- mthfr.S (methylenetetrahydrofolate reductase (NAD(P)H) S homeolog): implicated via orthology, IEA based on MTHFR (Hsa)
- hoxa2.S (homeobox A2 S homeolog): implicated via orthology, IEA based on HOXA2 (Hsa)
- egf.L (epidermal growth factor L homeolog): implicated via orthology, IEA based on EGF (Hsa)
- hgf.S (hepatocyte growth factor S homeolog): implicated via orthology, IEA based on HGF (Hsa)
- ush1c.L (USH1 protein network component harmonin L homeolog): implicated via orthology, IEA based on USH1C (Hsa)
- gja1.S (gap junction protein alpha 1 S homeolog): implicated via orthology, IEA based on GJA1 (Hsa)
- hgf.L (hepatocyte growth factor L homeolog): implicated via orthology, IEA based on HGF (Hsa)
- ush1c.S (USH1 protein network component harmonin S homeolog): implicated via orthology, IEA based on USH1C (Hsa)
- eftud2.L (elongation factor Tu GTP binding domain containing 2 L homeolog): implicated via orthology, IEA based on EFTUD2 (Hsa)
- il4r.L (interleukin 4 receptor L homeolog): implicated via orthology, IEA based on IL4R (Hsa)
- il4r.S (interleukin 4 receptor S homeolog): implicated via orthology, IEA based on IL4R (Hsa)
- foxc1.S (forkhead box C1 S homeolog): implicated via orthology, IEA based on FOXC1 (Hsa)
- tlr9.L (toll like receptor 9 L homeolog): implicated via orthology, IEA based on TLR9 (Hsa)
- mthfr.L (methylenetetrahydrofolate reductase (NAD(P)H) L homeolog): implicated via orthology, IEA based on MTHFR (Hsa)
- mtr.L (5-methyltetrahydrofolate-homocysteine methyltransferase L homeolog): implicated via orthology, IEA based on MTR (Hsa)
- edn1.L (endothelin 1 L homeolog): implicated via orthology, IEA based on EDN1 (Hsa)
- gjb2.L (gap junction protein beta 2 L homeolog): implicated via orthology, IEA based on GJB2 (Hsa)
- tlr2.S (toll like receptor 2 S homeolog): implicated via orthology, IEA based on TLR2 (Hsa)
- bdnf.S (brain-derived neurotrophic factor S homeolog): marker via orthology, IEA based on BDNF (Hsa)
- foxc1.L (forkhead box C1 L homeolog): implicated via orthology, IEA based on FOXC1 (Hsa)
- gja1.L (gap junction protein alpha 1 L homeolog): implicated via orthology, IEA based on GJA1 (Hsa)
- fgf2.L (fibroblast growth factor 2 L homeolog): implicated via orthology, IEA based on FGF2 (Hsa)
- six1.S (SIX homeobox 1 S homeolog): implicated via orthology, IEA based on SIX1 (Hsa)
- fgf2.S (fibroblast growth factor 2 S homeolog): implicated via orthology, IEA based on FGF2 (Hsa)
- arc.L (activity-regulated cytoskeleton-associated protein L homeolog): implicated via orthology, IEA based on ARC (Hsa)
- gjb2.S (gap junction protein beta 2 S homeolog): implicated via orthology, IEA based on GJB2 (Hsa)
- edn1.S (endothelin 1 S homeolog): implicated via orthology, IEA based on EDN1 (Hsa)
- tlr2.L (toll like receptor 2 L homeolog): implicated via orthology, IEA based on TLR2 (Hsa)

Identifier: DOID:2742
Synonyms: ear and mastoid disease; ear disease; ear diseases; otological disease; otological diseases; otologic disease
Parent terms: is a sensory system disease; is a Otorhinolaryngologic Diseases
Child terms with annotated genes: tarsal-carpal coalition syndrome (2); tympanosclerosis (5); retrocochlear disease (37); inner ear disease (367); external ear disease (4); middle ear disease (48); Congenital Microtia (15); Hearing Disorders (406); Otitis (24)
